Phenotype: Increased fecal protoporphyrin concentration
Species: Homo sapiens
Database: Human Phenotype Ontology gene annotations
Description: Abnormally high concentration of protoporphyrin (derivative of porphyrin with propionic acid groups) in feces.
Identifier: HP:0034283
Parent terms: is a Abnormal stool composition

Genes with this phenotype in their diseases (1):
- PPOX (protoporphyrinogen oxidase): variegate porphyria (OMIM:176200, 4/4); variegate porphyria, childhood-onset (OMIM:620483, 1/1)
